GO term: hydrolase activity, acting on carbon-nitrogen (but not peptide) bonds, in linear amidines
Species: Gallus gallus
Database: Gene Ontology annotations
Description: Catalysis of the hydrolysis of any non-peptide carbon-nitrogen bond in a linear amidine, a compound of the form R-C(=NH)-NH2.
Identifier: GO:0016813
Parent terms: is a hydrolase activity, acting on carbon-nitrogen (but not peptide) bonds
Child terms with annotated genes: arginase activity (2); protein-arginine deiminase activity (3); agmatinase activity (1); dimethylargininase activity (1); guanidinobutyrase activity (1); guanidinopropionase activity (1)
Aspect: molecular function
Evidence codes: IEA electronic annotation

Genes annotated directly (2):
- AGMAT (agmatinase): enables, IEA
- ARG2 (arginase 2): enables, IEA

Further genes annotated to more specific terms (4):
- F1NKG5
- PADI1 (peptidyl arginine deiminase 1)
- PADI3 (peptidyl arginine deiminase 3)
- PADI2 (peptidyl arginine deiminase, type II)
